GGGCUGG
Mus musculus, miEAA, miRBase Seed family mature

microRNAs (3):
- mmu-miR-6940-5p
- mmu-miR-762
- mmu-miR-7648-3p
